Organism: Mus musculus
Source: Mouse Genome Informatics, Mammalian Phenotype annotations of single-gene genotypes

Genes whose perturbation gives this phenotype (3):
- Ap3b1 (adaptor-related protein complex 3, beta 1 subunit): Ap3b1<pe>/Ap3b1<pe> PMID:7310489
- Grid2 (glutamate receptor, ionotropic, delta 2): Grid2<tm1Mim>/Grid2<tm1Mim> PMID:15014119; Grid2<tm1(cre)Mwa>/Grid2<tm1(cre)Mwa> PMID:24078737; Grid2<ho-15J>/Grid2<ho-15J> PMID:24078737
- Rem2 (rad and gem related GTP binding protein 2): Rem2<tm1a(EUCOMM)Hmgu>/Rem2<tm1a(EUCOMM)Hmgu> PMID:29809135

Further genes annotated to more specific terms (2):
Opn4, Pou4f2

Phenotype: abnormal eye movement
deviation from the normal motility of the visual organs
Identifier: MP:0001389
Parent terms: is a abnormal stationary movement; is a abnormal eye physiology
Child terms with annotated genes: abnormal visual pursuit (2)
